mesenchyme
Danio rerio, FishEnrichr library Anatomy GeneRIF Predicted zscore

Set type: genes predicted for the term from their co-expression with genes already linked to it

Genes (48):
gpc4, crabp2a, pdgfra, nrarpa, cdh2, cav1, sulf1, znf503, lamb1a, dld, wnt5b, ihhb, fzd2, amotl2a, angptl2b, selenon, scube3, foxc1b, itgb1a, erbb2, mmp2, cemip2, cyp26b1, lama5, net1,
serpine1, ltbp3, prrx1b, wls, dusp6, col12a1a, yap1, pcdh18b, crabp2b, dlx3b, fgfr2, foxc1a, tbx2b, cdon, sox9a, smo, bmp3, ism1, myh10, boc, sparc, mdka, twist2
